Organism: Homo sapiens
Source: DGIdb

Targets (18):
- TUBB (tubulin beta class I): inhibitor; ChEMBL
- TUBA1A (tubulin alpha 1a): inhibitor; ChEMBL
- ERBB2 (erb-b2 receptor tyrosine kinase 2): inhibitor; CGI, CIViC, ChEMBL, FDA, OncoKB, PharmGKB, TTD, TdgClinicalTrial
- TUBB4A (tubulin beta 4A class IVa): inhibitor; ChEMBL
- TUBB3 (tubulin beta 3 class III): inhibitor; ChEMBL
- TUBA3C (tubulin alpha 3c): inhibitor; ChEMBL
- TUBB6 (tubulin beta 6 class V): inhibitor; ChEMBL
- TUBB4B (tubulin beta 4B class IVb): inhibitor; ChEMBL
- TUBB2A (tubulin beta 2A class IIa): inhibitor; ChEMBL
- TUBB2B (tubulin beta 2B class IIb): inhibitor; ChEMBL
- TUBA1C (tubulin alpha 1c): inhibitor; ChEMBL
- TUBA3E (tubulin alpha 3e): inhibitor; ChEMBL
- TUBB1 (tubulin beta 1 class VI): inhibitor; ChEMBL, TdgClinicalTrial
- CD274 (CD274 molecule): JAX-CKB
- TUBB8 (tubulin beta 8 class VIII): inhibitor; ChEMBL
- PIK3CA (phosphatidylinositol-4,5-bisphosphate 3-kinase catalytic subunit alpha): JAX-CKB
- TUBA4A (tubulin alpha 4a): inhibitor; ChEMBL
- TUBA1B (tubulin alpha 1b): inhibitor; ChEMBL

Compound: ADO-TRASTUZUMAB EMTANSINE
